Organism: Mus musculus
Source: miEAA, GO Annotations indirect mature

microRNAs (5):
- mmu-miR-582-5p
- mmu-miR-17-5p
- mmu-miR-301b-3p
- mmu-miR-7b-5p
- mmu-miR-5098

microRNA set: GDP-dissociation inhibitor activity (GO:0005092)
